Lef1
Mus musculus, miEAA, miRTarBase mature

microRNAs (2):
- mmu-miR-26b-5p
- mmu-miR-449a-5p
